Relations of Homo sapiens LEPROTL1 in curated interaction databases, through Pathway Commons

LEPROTL1 interacts with AGPAT4 (IntAct/BioGRID) [PMID 32296183]; ARL13B (IntAct/BioGRID) [PMID 32296183]; C2CD2L (IntAct) [PMID 32296183]; CD300C (IntAct/BioGRID) [PMID 32296183]; CD79A (IntAct/BioGRID) [PMID 32296183]; CISD2 (IntAct/BioGRID) [PMID 32296183]; CLDN7 (IntAct/BioGRID) [PMID 32296183]; CLEC2D (IntAct/BioGRID) [PMID 32296183]; CREB3L1 (IntAct/BioGRID) [PMID 32296183]; CYP4F2 (IntAct/BioGRID) [PMID 32296183]; DDX39A (BioGRID) [PMID 32393512]; EDA (IntAct/BioGRID) [PMID 25416956, 31515488, 32296183]; EHHADH (IntAct/BioGRID) [PMID 32296183]; ELAVL1 (BioGRID) [PMID 19322201]; ELOVL4 (IntAct/BioGRID) [PMID 32296183]; EMP1 (IntAct/BioGRID) [PMID 32296183]; FCER1G (BioGRID) [PMID 32296183]; FFAR2 (IntAct/BioGRID) [PMID 32296183]; FMO1 (IntAct/BioGRID) [PMID 32296183]; GJA5 (IntAct/BioGRID) [PMID 32296183]; GJA8 (IntAct/BioGRID) [PMID 32296183]; GPR152 (IntAct/BioGRID) [PMID 32296183]; GPR42 (IntAct/BioGRID) [PMID 32296183]; GPX8 (IntAct/BioGRID) [PMID 32296183]; JPH1 (IntAct/BioGRID) [PMID 32296183].
LEPROTL1 interacts with KCNJ6 (IntAct/BioGRID) [PMID 32296183]; KLRG1 (IntAct/BioGRID/HPRD) [PMID 16189514, 32296183]; LMBR1 (IntAct/BioGRID) [PMID 32296183]; LMNA (BioGRID) [PMID 24623722]; LNX1 (IntAct/BioGRID) [PMID 32296183]; LPAR3 (IntAct/BioGRID) [PMID 32296183]; LRRC4C (IntAct/BioGRID) [PMID 32296183]; MALL (IntAct/BioGRID) [PMID 32296183]; MFSD14B (IntAct/BioGRID) [PMID 32296183]; MSR1 (IntAct/BioGRID) [PMID 25416956, 31515488, 32296183]; NAT8 (IntAct/BioGRID) [PMID 32296183]; NDUFA3 (IntAct) [PMID 32296183]; NRM (IntAct) [PMID 32296183]; ORMDL1 (IntAct) [PMID 32296183]; ORMDL3 (IntAct/BioGRID) [PMID 32296183]; PAQR8 (IntAct/BioGRID) [PMID 32296183]; PDZK1IP1 (IntAct/BioGRID) [PMID 32296183]; PEX16 (IntAct/BioGRID) [PMID 32296183]; PLP1 (IntAct/BioGRID) [PMID 32296183]; RBFA (IntAct/BioGRID) [PMID 32296183]; REEP4 (IntAct/BioGRID) [PMID 32296183]; REEP6 (IntAct/BioGRID) [PMID 32296183]; RNF5 (IntAct/BioGRID) [PMID 32296183]; RTP2 (IntAct/BioGRID) [PMID 32296183]; SCN3B (IntAct/BioGRID) [PMID 32296183].
LEPROTL1 interacts with SDCBP (IntAct/BioGRID) [PMID 32296183]; SFXN3 (IntAct/BioGRID) [PMID 32296183]; SLC16A2 (BioGRID) [PMID 32296183]; SLC25A46 (IntAct/BioGRID) [PMID 32296183]; SLC30A4 (IntAct/BioGRID) [PMID 32296183]; SLC35C2 (IntAct/BioGRID) [PMID 32296183]; SLC7A1 (IntAct/BioGRID) [PMID 32296183]; SMCO4 (IntAct/BioGRID) [PMID 32296183]; SPG21 (IntAct/BioGRID) [PMID 32296183]; SSMEM1 (IntAct/BioGRID) [PMID 32296183]; STING1 (IntAct/BioGRID) [PMID 32296183]; STX12 (IntAct/BioGRID) [PMID 32296183]; SYNDIG1 (IntAct/BioGRID) [PMID 32296183]; TGFA (IntAct/BioGRID) [PMID 32296183]; TMEM11 (IntAct/BioGRID) [PMID 32296183]; TMEM14B (IntAct/BioGRID) [PMID 32296183]; TMEM19 (IntAct/BioGRID) [PMID 32296183]; TMEM237 (IntAct/BioGRID) [PMID 32296183]; TMEM248 (IntAct/BioGRID) [PMID 32296183]; TMEM42 (IntAct/BioGRID) [PMID 32296183]; TMEM50A (IntAct/BioGRID) [PMID 32296183]; TMEM50B (IntAct/BioGRID) [PMID 32296183]; TMEM60 (IntAct) [PMID 32296183]; TMX2 (IntAct/BioGRID) [PMID 32296183]; TSNARE1 (IntAct/BioGRID) [PMID 32296183].
LEPROTL1 interacts with TSPAN2 (IntAct/BioGRID) [PMID 32296183]; TUBA8 (BioGRID) [PMID 32296183]; TVP23A (IntAct/BioGRID) [PMID 32296183]; UNK (BioGRID) [PMID 25737280]; VAPA (IntAct/BioGRID) [PMID 32296183]; YIPF2 (IntAct/BioGRID) [PMID 32296183]; ZDHHC15 (IntAct/BioGRID) [PMID 32296183].